Organism: Homo sapiens
Source: ChEA3 tissue library, innate immunity
Content: genes co-expressed with the factor in samples of this tissue

Co-expressed genes (300):
ATP5MGL, DCDC1, ADGRD2, LRRC74B, SLCO1A2, EYS, ASB4, RASSF6, RDH16, HYKK, NPAP1, TPD52L1, MIXL1, OPRD1, ACSM2B, CCDC198, GADL1, MOBP, C1orf167, MRPS17P1, MEIOC, KIR3DX1, EML6, PDE6A, RP11-551L14.4,
CHMP1B2P, RP11-313J2.1, TMEM40, HSD17B2, ASPA, ANXA13, CYP27C1, SERPINA10, SULT1E1, PAEP, RP3-499B10.3, RSPH10B, TPTE2P2, EFCAB3, LGI1, GVQW1, FYB2, PTPN3, C4BPB, PATE2, BTBD7P1, WDR72, CYB5R5, RTKN2, IGFL4,
RSPH10B2, CYP2B6, DENND2C, POU5F2, IYD, BBIP1, LDHAL6CP, OLA1P3, FOXL2NB, ANKRD20A19P, ARHGAP28, AC007326.1, SACK1F, ADGRF1, CFAP221, LPAL2, ZNF493, RP11-153I24.5, RP11-44F14.1, RP11-307A17.2, MSANTD1, TERB1, ABHD1, RP11-34P1.1, EFCAB6,
NWD1, PROX2, ZNF599, LYPD5, KLC3, RP11-386I23.1, PLPP2, PLIN5, RPS2P45, SPATA6L, PKD1L2, RP11-154D6.2, LPIN3, GALR1, SYT12, CCDC169, GCNT3, USHBP1, BNIP3P28, RGSL1, PNLIPP1, RP5-1000K24.2, RP11-455G16.1, LRRTM4, ATP1A4,
NANOG, MS4A10, ABHD12B, ZNF969P, RPS6P20, SYNE4, SEC14L6, PROM2, GREB1, GPLD1, KCNV1, RHD, FBXW12, TOGARAM2, SLC9A4, OR7D2, TMEM184A, LINC02898, CDH7, CORIN, SLC14A2, NOX4, MRLN, TSPAN10, RP11-680E19.1,
TMEM116, RP11-1348G14.1, DRC8, CTD-2554C21.2, SLC28A2, FOXI3, ZNF383, DIPK2B, SEC14L3, C2orf81, ELF3, CA5B, CYP4F8, CLEC3A, NOS1, ATP10B, ZNF716, SPATA4, FUT2BP, RPL18AP15, POTEI, DFFB, CYP17A1, ADH4, FUT1,
ICA1L, ZNF440, SLC1A6, EFCAB5, GRM6, CPN2, RP5-1063M23.3, AC009967.3, CTD-2521M24.4, HERC2P8, CTD-2026D20.3, ZNF19, PTCHD1, CYP2C9, RP11-749H20.3, KLRD1, ZNF430, CCDC38, SLC27A5, SFXN2, RP11-333E13.4, TERB2, CTD-2206N4.4, PDZD7, CCDC192,
RNF222, RP11-586D19.1, ZNF626, SMIM31, SH3TC2, GDA, BMS1P17, RP11-617J18.1, RP11-15G8.1, KATNAL2, CCDC171, AL049794.1, RP11-226E21.4, RP11-583F2.1, KCNJ14, PDE4C, HTN3, NOG, CRX, HMCN2, AC008686.1, PCDHB11, DDX50P1, KIAA2012, PPP1R13L,
MYH7B, IGKC, RP11-177B4.1, NCMAP, HERC2P5, ZYG11A, CABP4, SLC19A4P, SCRG1, PAX5, CCDC122, LRRC2, SEC14L5, HRG, CYP1A2, GNRHR2, RIPPLY3, GYG2P1, KCNA7, KHDC1, TPRXL, SMAGP, ERVW-1, SIM2, ELAPOR1,
COLEC11, TPH1, DYNAP, ST6GAL1, SLC2A4, CCL28, RP11-628J14.1, SHC4, C12orf60, CATSPER2P1, CCDC125, CSPG4P12, HNF4A, MGAT4C, GALNTL5, ZFP42, WTIP, ZNF490, DYNC1I1, SLC26A8, SLC36A2, ABRAXAS1, NUGGC, SIPA1L3, CDKL1,
C8orf34, PLA2G4D, DMAC2L, AKAP19, CIMIP5, ACSM2A, POTEC, TCF23, DGKB, TYRO3, RPL7P41, AC012454.4, DLEU1, MYPN, WFDC1, ZNF662, TFAP4, PIGL, TRAPPC3L, KIF6, GTF2IRD2, RAD9B, ROCK1P1, RP11-402K9.1, MTRNR2L13,
ZNF665, RP11-179A10.2, UNC80, NPAP1P2, HTN1, FKBP9P1, ACSBG1, CATSPERG, TECRL, ZNF793, FBXO24, ANKRD36BP2, BANK1, FBXO15, GOLGA2P5, SPINK9, MYO3B, DNAJC22, SHISAL2A, PCDHB1, C2orf15, IGKJ4, C6orf141, CYP4F3, RP1L1

Transcription factor: CTCFL (CCCTC-binding factor like)
